Organism: Schizosaccharomyces pombe
Source: PomBase single-locus phenotype annotations

Genes whose perturbation gives this phenotype (1):
- sam1 (S-adenosylmethionine synthetase): sam1-1 (amino_acid_mutation, Not assayed or wild type, Substance quantification) PMID:30240645; sam1-3 (amino_acid_mutation, Not assayed or wild type, Substance quantification) PMID:30240645

Phenotype: decreased cellular hercynylcysteine sulfoxide level during vegetative growth
A cell phenotype observed in the vegetative growth phase of the life cycle in which the amount of hercynylcysteine sulfoxide measured in a cell is lower than normal.
Identifier: FYPO:0006699
Synonyms: decreased cellular hercynylcysteine sulphoxide level during vegetative growth; decreased hercynylcysteine sulfoxide level during vegetative growth; reduced cellular hercynylcysteine sulfoxide level during vegetative growth
Parent terms: is a decreased level of substance in cell during vegetative growth
